Organism: Mus musculus
Source: MSigDB 2026.2.Mm, GO biological process

Members (67):
- Abat (4-aminobutyrate aminotransferase)
- Adgrl3 (adhesion G protein-coupled receptor L3)
- Adra1b (adrenergic receptor, alpha 1b)
- Bdnf (brain derived neurotrophic factor)
- Cacng4 (calcium channel, voltage-dependent, gamma subunit 4)
- Cartpt (CART prepropeptide)
- Ccna2 (cyclin A2)
- Cdk5 (cyclin dependent kinase 5)
- Chrnb2 (cholinergic receptor nicotinic beta 2 subunit)
- Cnr1 (cannabinoid receptor 1)
- Comt (catechol-O-methyltransferase)
- Creb1 (cAMP responsive element binding protein 1)
- Crebbp (CREB binding protein)
- Crh (corticotropin releasing hormone)
- Crhbp (corticotropin releasing hormone binding protein)
- Crhr1 (corticotropin releasing hormone receptor 1)
- Dlg4 (discs large MAGUK scaffold protein 4)
- Dnmt3a (DNA methyltransferase 3A)
- Drd1 (dopamine receptor D1)
- Drd2 (dopamine receptor D2)
- Drd3 (dopamine receptor D3)
- Drd4 (dopamine receptor D4)
- Drd5 (dopamine receptor D5)
- Ehmt2 (euchromatic histone lysine N-methyltransferase 2)
- En1 (engrailed 1)
- Fadd (Fas associated via death domain)
- Fosb (Fos B proto-oncogene, AP-1 transcription factor subunit)
- Fyn (Fyn proto-oncogene, Src family tyrosine kinase)
- Gprin3 (GPRIN family member 3)
- Grm2 (glutamate receptor, metabotropic 2)
- Hdac5 (histone deacetylase 5)
- Hnmt (histamine N-methyltransferase)
- Homer1 (homer scaffolding protein 1)
- Homer2 (homer scaffolding protein 2)
- Hsp90aa1 (heat shock protein 90, alpha (cytosolic), class A member 1)
- Hspd1 (heat shock protein 1 (chaperonin))
- Htr1b (5-hydroxytryptamine (serotonin) receptor 1B)
- Htr2a (5-hydroxytryptamine (serotonin) receptor 2A)
- Mapre3 (microtubule-associated protein, RP/EB family, member 3)
- Mdm2 (MDM2 proto-oncogene)
- Mecp2 (methyl CpG binding protein 2)
- mt-Nd6 (NADH dehydrogenase 6, mitochondrial)
- Mtor (mechanistic target of rapamycin kinase)
- Ncam1 (neural cell adhesion molecule 1)
- Nos1 (nitric oxide synthase 1, neuronal)
- Oprk1 (opioid receptor, kappa 1)
- Oprl1 (opioid receptor-like 1)
- Oxt (oxytocin)
- Parp1 (poly (ADP-ribose) polymerase family, member 1)
- Pgr (progesterone receptor)
- Pitx3 (paired-like homeodomain transcription factor 3)
- Pnoc (prepronociceptin)
- Ppp1r1b (protein phosphatase 1, regulatory inhibitor subunit 1B)
- Sdk1 (sidekick cell adhesion molecule 1)
- Slc1a1 (solute carrier family 1 (neuronal/epithelial high affinity glutamate transporter, system Xag), member 1)
- Slc1a2 (solute carrier family 1 (glial high affinity glutamate transporter), member 2)
- Slc1a3 (solute carrier family 1 (glial high affinity glutamate transporter), member 3)
- Slc6a3 (solute carrier family 6 (neurotransmitter transporter, dopamine), member 3)
- Slc6a4 (solute carrier family 6 (neurotransmitter transporter, serotonin), member 4)
- Smad3 (SMAD family member 3)
- Smpd1 (sphingomyelin phosphodiesterase 1, acid lysosomal)
- Snca (synuclein, alpha)
- St8sia2 (ST8 alpha-N-acetyl-neuraminide alpha-2,8-sialyltransferase 2)
- Tacr3 (tachykinin receptor 3)
- Tgm2 (transglutaminase 2, C polypeptide)
- Xlr4a (X-linked lymphocyte-regulated 4A)
- Xlr4b (X-linked lymphocyte-regulated 4B)

Gene set: GOBP_RESPONSE_TO_COCAINE
response to cocaine
Exact source: GO:0042220
